Organism: Danio rerio
Source: Gene Ontology annotations
Aspect: biological process
Evidence codes: IGI genetic interaction; IMP mutant phenotype

Genes annotated directly (5):
- polr1a (RNA polymerase I subunit A): acts upstream of or within, IMP PMID:29750247
- nucleolin (nucleolin multifunctional protein): acts upstream of or within, IMP PMID:24077883
- chd7 (chromodomain helicase DNA binding protein 7): acts upstream of or within, IGI with ZFIN:ZDB-MRPHLNO-131211-1, ZFIN:ZDB-MRPHLNO-131211-4 PMID:23920116
- ddx11 (DEAD/H-box helicase 11): acts upstream of or within, IMP PMID:26089203
- kdm2bb (lysine demethylase 2B b): acts upstream of or within, IMP PMID:23920116

Further genes annotated to more specific terms (3):
- gtf3c2
- gtf3c5
- taf1b (TATA box binding protein (Tbp)-associated factor, RNA polymerase I, B)

GO term: rRNA transcription
The synthesis of ribosomal RNA (rRNA), any RNA that forms part of the ribosomal structure, from a DNA template.
Identifier: GO:0009303
Parent terms: is a DNA-templated transcription; is a rRNA metabolic process
Child terms with annotated genes: nucleolar large rRNA transcription by RNA polymerase I (1); 5S class rRNA transcription by RNA polymerase III (2)
